# autosomal recessive congenital ichthyosis 4A

Organism: Xenopus laevis
Source: Alliance of Genome Resources disease annotations
Evidence codes: IEA electronic annotation

An autosomal recessive congenital ichthyosis characterized by generalized ichthyosis and ectropion that has material basis in homozygous or compound heterozygous mutation in the ABCA12 gene on chromosome 2q35.

Associated genes (2):
- abca12.L (ATP binding cassette subfamily A member 12 L homeolog): implicated via orthology, IEA based on ABCA12 (Hsa)
- abca12.S (ATP binding cassette subfamily A member 12 S homeolog): implicated via orthology, IEA based on ABCA12 (Hsa)

Identifier: DOID:0060712
Synonyms: ARCI4A; Ichthyosis congenita 2B; ichthyosis congenita IIB; ICR2B; lamellar ichthyosis 2; lamellar ichthyosis, type 2
Parent terms: is a autosomal recessive congenital ichthyosis
